# GOBP_PROTON_TRANSMEMBRANE_TRANSPORT

Organism: Homo sapiens
Source: MSigDB 2026.2.Hs, GO biological process

proton transmembrane transport

Members (189):
ATP6V1B1, UQCRFS1P1, ATP6V1B2, UCP2, FXYD7, SLC9A4, NDUFS4, DMAC2L, ATP6V1G3, GHITM, ATP1B1, NDUFC1, SLC9D1, SLC25A14, SLC25A11, SLC9A8, ATP6AP1, ATP6AP2, SPHK2, NDUFA3, ATP5MGL, SLC25A12, ATP5PB, UQCR10, SLC9A7,
FXYD1, SLC2A10, SLC9B2, NDUFA5, SLC16A1, ATP1A1, ATP4B, SLC25A4, NDUFB1, NDUFV2, SLC9A1, SLC9C1, ATP5MG, ATP6V1H, ATP6V0A1, NDUFA9, OTOP2, COX5A, NDUFA10, ATP6V0E2, ATP1A4, SLC9A9, SLC11A2, ATP6V0A2, NDUFB5,
MT-ND5, SLC9A5, NDUFC2, SLC4A11, IL13, SLC25A27, COX7A2L, ATP5PO, NNT, NDUFS3, NDUFA8, SLC9A6, SLC9B1P1, ATP6V0C, SLC47A1, NDUFS5, NDUFA2, SLC11A1, CLCN7, UQCRH, ATP6V1E1, MT-ND1, SLC25A5, SLC18B1, NDUFA7,
SLC47A2, ATP5MF, NDUFB10, COX8A, UCP1, NDUFB8, NDUFB7, SLC25A22, SLC9B1, MT-CO2, ATP1A2, MT-ATP6, SLC36A3, ATP12A, COX7A1, SLC5A4, ATP5ME, SLC36A1, SLC18A2, NDUFS2, FXYD3, OTOP3, SLC25A18, CTNS, SLC9A2,
NDUFS1, SLC17A7, COXFA4, NDUFA6, SLC17A6, COX5B, ATP6V1C2, FXYD6, TCIRG1, ATP5F1B, ATP6V0D2, NDUFB6, RNASEK, NDUFS8, NDUFB9, MT-ND4, HVCN1, COX6B1, ATP5PF, SLC32A1, SLC17A5, FXYD4, ATP6V1G2, NDUFB3, NDUFV3,
SLC15A4, LETM1, ATP4A, NDUFV1, COX4I1, ATP6V1C1, MT-CYB, ATP5PD, MT-ND3, SLC18A3, ATP6V0E1, CYC1, COX7B, SLC15A2, SLC36A2, SLC18A1, ATP5MC2, SLC15A1, DMXL2, TMEM175, SURF1, MT-CO3, ATP6V0A4, SLC9A3, NOX5,
SLC15A3, ASIC5, ATP6V1A, UCP3, ATP6V0D1, ATP6V1E2, ATP6V0B, MT-ND4L, CLCN3, NDUFB2, MT-ATP8, SLC25A3, UQCRFS1, UQCRC1, NDUFS6, ATP5MC1, MT-ND6, NDUFS7, SLC2A9, FXYD5, SLC25A13, SLC46A1, NDUFA12, MT-ND2, ATP6V1G1,
NDUFB4, SLC9C2, ATP5F1A, OTOP1, MT-CO1, ATP6V1F, SLC7A11, MTCO2P12, SLC26A11, STING1, ATP5MC3, NDUFA1, ATP6V1D, FXYD2

Exact source: GO:1902600
